Set: TRAIL death-inducing signaling complex
Species: Homo sapiens
Database: Enrichr library Jensen COMPARTMENTS
Set type: proteins located in a subcellular compartment
Resource: http://compartments.jensenlab.org/

Genes (19):
- AATF (apoptosis antagonizing transcription factor)
- CASP10 (caspase 10)
- CASP8 (caspase 8)
- CFLAR (CASP8 and FADD like apoptosis regulator)
- DEDD (death effector domain containing)
- FADD (Fas associated via death domain)
- FAS (Fas cell surface death receptor)
- MADD (MAP kinase activating death domain)
- MAGED2 (MAGE family member D2)
- MTDH (metadherin)
- NGDN (neuroguidin)
- TNF (tumor necrosis factor)
- TNFRSF10A (TNF receptor superfamily member 10a)
- TNFRSF10B (TNF receptor superfamily member 10b)
- TNFRSF10C (TNF receptor superfamily member 10c)
- TNFRSF10D (TNF receptor superfamily member 10d)
- TNFRSF1A (TNF receptor superfamily member 1A)
- TNFSF10 (TNF superfamily member 10)
- TP53 (tumor protein p53)
